Disease: familial erythrocytosis 7
Species: Xenopus laevis
Database: Alliance of Genome Resources disease annotations
Description: A primary polycythemia characterized by high oxygen affinity hemoglobin and compensatory polycythemia that has material basis in heterozygous mutation in either the HBA2 or HBA1 gene on chromosome 16p13.3.
Identifier: DOID:0111631
Synonyms: alpha-globin type erythrocytosis; alpha-globin type polycythemia; ECYT7; ERYTHROCYTOSIS 7
Parent terms: is a primary polycythemia
Evidence codes: IEA electronic annotation

Associated genes (4):
- hba2.S (hemoglobin subunit alpha 2 S homeolog): implicated via orthology, IEA based on HBA2 (Hsa)
- hba1.L (hemoglobin subunit alpha 1 L homeolog): implicated via orthology, IEA based on HBA1 (Hsa)
- hba2.L (hemoglobin subunit alpha 2 L homeolog): implicated via orthology, IEA based on HBA2 (Hsa)
- hba1.S (hemoglobin subunit alpha 1 S homeolog): implicated via orthology, IEA based on HBA1 (Hsa)
